Lachesis muta rhombeata: curated Gene Ontology annotations
Source: UniProt-GOA
Evidence codes: EXP inferred from experiment; IDA direct assay; ISS sequence or structural similarity

A2-type glycerophospholipase activity (molecular function, GO:0004623)
- B3EWP6 (Phospholipase A2): enables, IDA PMID:26145564

extracellular region (cellular component, GO:0005576)
- C0HLA4 (Snaclec LmrLEC-1): located in, EXP PMID:31131000
- U5KJZ2 (Lachesicidin): located in, ISS
- C0HLA1 (Thrombin-like enzyme LmrSP-2): located in, EXP PMID:31131000
- C0HLA3 (Snake venom serine protease LmrSP-4): located in, EXP PMID:31131000
- B3EWP6: located in, IDA PMID:26145564
- C0HLA2 (Thrombin-like enzyme LmrSP-3): located in, EXP PMID:31131000

venom-mediated edema (biological process, GO:0044398)
- B3EWP6: involved in, IDA (occurs in pes) in interaction with taxon 10090 PMID:26145564

venom-mediated platelet aggregation (biological process, GO:0044478)
- B3EWP6: involved in, IDA in interaction with taxon 10090 PMID:26145564
